# ASCL3 (achaete-scute family bHLH transcription factor 3)

Organism: Homo sapiens
Source: ChEA3 tissue library, endocrine glands
Content: genes co-expressed with the factor in samples of this tissue

Co-expressed genes (300):
MTCO3P15, CICP24, RP11-588D3.1, STSP1, RP11-776K3.1, NF1P12, OCM2, RP11-113D6.3, SLC9B1P1, NOS2P1, SUN5, SLC9B1P2, GARIN3P1, CDY6P, RP11-551G24.3, OOSP2, RP11-578F21.4, MBD3L2, SLC6A6P1, RP11-1081L13.5, RP11-626K17.5, KRTAP12-1, RP11-109E12.4, KRT36, PRAMEF34P,
RP11-1360M22.2, AP000949.1, MMP26, RP3-389A20.5, RP11-207F8.1, AC090960.1, OR2Z1, RP11-432M8.5, AC012354.8, RP11-261C10.8, RP11-809H16.3, RP11-1110J8.1, RP11-639F1.2, MTATP6P15, OR2AT4, KRT18P62, KRT18P18, LILRP2, LYPD2, RP11-321E2.2, NANOS2, RP11-449D8.3, RP11-529A4.9, VCY, VCY1B,
RP11-358N4.5, RNASEH2CP1, RP11-107G24.3, GS1-388B5.3, THAP12P6, AC006335.2, ZNF705B, H1-7, BDP1P, PRG2, RP11-432B6.3, RFESDP1, CT45A5, PTPN2P1, OR51B6, MAGEB6, FOXD4L4, AGGF1P1, SNRPGP15, FAM187B, CICP17, SETP10, NANOGP5, NPM1P8, FTLP13,
MTCO1P52, AC009945.4, CSPG4P4Y, RP11-492I2.1, ADAM20P2, RP1-85D24.2, RPL18AP14, RP11-333E13.2, KRTAP5-5, PCDHB3, CSPG4P3Y, CTC-479C5.6, RP11-676F20.2, AP000889.1, CYCSP34, Z95704.3, LIM2, NCAPGP1, AGGF1P10, RP11-157L3.9, RP11-101E19.8, RP11-332L8.1, XXYAC-YM21GA2.1, DEFB122, MTATP6P3,
SI, RP11-44N12.4, CALM1P1, RP11-110J1.2, FDPSP6, RP11-75A9.1, RP13-638C3.6, TAS1R2, RP11-433C9.3, GS1-124K5.9, RPL23AP21, ASS1P7, PKD2L1, RP11-558F24.2, RP4-535B20.2, VN1R110P, TPM3P1, NMUR2, RP11-267D19.2, ELL2P2, SLC9B1P4, RP5-837I24.5, KNOP1P2, KRT18P63, RP11-375N15.1,
RP11-1180F24.1, RP4-682C21.2, RP11-344N10.4, RP11-616K22.1, PARP4P1, GOLGA6L6, RP3-405J10.5, UNC93B6, CYCSP51, ANXA2R, KRT8P15, RPL7P61, BNIP3P26, BPIFA3, GUCA1B, RP11-582E3.4, SLC25A31, NIP7P3, PPP3R2, CTD-2262B20.1, RPTN, KRT33B, IRGC, AC005477.1, PPP1R26P4,
KCNK4, TRIM43B, TRPV5, RPS3AP44, FAM217A, REG1CP, CTD-2054N24.1, RNASE7, GPR20, RPS3AP54, ZNF658B, ZNF603P, RP11-505K9.3, RP11-15B17.2, RPL21P5, ANGPTL3, RP11-552E4.3, TSPAN16, RP11-89K10.2, BCAS2P1, CNOT7P2, AC012513.4, CHRNA10, ATP5MGP4, SVOPL,
ABCF2P1, AC093162.5, NPM1P29, CHRM3, PTP4A1P7, AQP12B, AOX3P, AC008850.3, GPAA1P1, OR52E7P, RP11-566K19.9, IL1RAPL2, VGLL2, UQCRFS1P3, RP3-477O4.5, PRSS57, CICP9, RP11-792A8.3, GSTA6P, RP11-488L18.3, ATP5F1AP8, RPL7L1P11, ALG1L14P, SYT10, RP11-278L15.7,
RP11-526D8.11, KRT8P4, TAAR1, RP11-1166P10.6, RPL7AP60, SLC6A10P, PSMD10P1, DLX4, MRPL49P1, SERPIND1, CLCA4, CBLN2, FAM201B, ABC12-47964100C23.1, HNRNPA1P35, RP1-85D24.3, KRTAP1-5, MTND5P11, HNRNPA1P74, FRG1EP, PPIAP9, UNG, AC004754.3, RP11-643G16.3, KCNK9,
DPP3P2, SPMAP2, C10orf88, COL25A1, TNPO1P1, ZNF658, ACSM3, LYG1, CLUHP4, TCEA1P4, OR1F12P, DNM1P34, AL138479.3, GOLGA6L2, RP4-682E18.1, METTL24, AIMP1P1, ORM1, C19orf18, GSTA10P, PRSS33, ANKRD35, EID3, RP11-410L14.1, NRL,
ADM5, SULT4A1, TMEM232, HSPD1P10, RP11-1134I14.2, AK2P2, CRHBP, FAM9A, RPL23AP97, OSGEPL1, TTC8, RPL7P7, FAM47C, TRIM32, AC017035.2, SPTSSB, LIN28AP1, IFNW1, CH17-13I23.1, RP4-641G12.3, ABHD17AP1, POM121L9P, CHRNA6, MFF, ACSM1,
FXYD4, AGGF1P2, TATDN2P3, HSPD1P3, ZSWIM5, INSL3, FOXB1, BMS1P12, EIF4E, AC010150.1, ATG4C, BBS12, SHLD2P3, RP11-56B16.1, YPEL4, AL356053.1, ZNF454, ARL4AP2, MRPL48P1, MRPS16P2, AK3, HTATIP2, RP11-85G20.2, ZNF444P1, TUBB8P11
